Organism: Homo sapiens
Source: Harmonizome dataset TISSUES Text-mining Tissue Protein Expression Evidence Scores
Set type: tissue
Association: protein-tissue associations from automated text-mining of biomedical literature
Measurement: association by text-mining

Genes (183):
CDX4, DPH5, TBX4, GCM1, BMP4, SMAD9, SMAD5, PRDM6, AHNAK, DMAP1, CDH5, BMP8B, RUNX1, RSPO3, FOXF1, ENPP2, IL24, MESD, ADAMTS20, DPH1, WNT7B, VCAM1, MAP2K2, ITGA4, TUBGCP4,
HOXA10, GNAI2, RALB, FOXRED1, ZFP36L1, IRX6, ADAMTS9, SOX17, DNAJB6, ADAM19, HOXB9, ITGA7, MIXL1, EMILIN1, SLC31A1, EGFL7, FZD10, TJP3, FZD5, IRX3, LDB1, CDX2, ALPG, ALPL, ALPP,
PTPRB, KNL1, HAND1, MESP1, HOXA11, ASCL2, HOXA13, ESRRB, MRC1, GAS1, PAX1, AQP3, AQP9, BMP5, OTP, YAP1, TBX2, GATA2, LRP5, FZD4, BMP2, AFDN, HOXB7, SPHK2, FOXP2,
AQP8, SNAI1, HSP90AB1, PRDM1, EFNA1, JUNB, KRT17, NCOA3, KDM1A, ADAM12, CUBN, PLAUR, WNT2, SHKBP1, GATA3, SERPINA5, SHH, SALL4, KITLG, NCR3, LRP6, STAB2, PSG8, EPHB4, FZD1,
SMAD4, LMO2, BMP7, TJP2, SRI, CSH1, ADH6, CSH2, PRSS3, TIMP4, FOLR2, TGFB2, AFP, WRAP73, ALB, FOLR1, HAS2, LTBR, RBP4, IGF2, MAP2K1, MET, MNX1, ACP3, CDIPT,
RENBP, AVP, ADAMTS2, TAL1, TWIST1, EFNB2, FLT4, SFRP1, FST, MTTP, BRS3, HAS1, NMBR, NOTCH2NLA, TGFB1, CDKN1C, GPC3, HDAC2, NOTCH2, MUL1, F10, REV3L, GRN, TJP1, CHRFAM7A,
TF, PGLYRP1, TIMP3, POMC, MX2, TIMP2, LGALS3BP, MANBA, ADH5, ASL, DHX9, AKAP13, PGF, OPA1, PRODH, NPPA, IFT122, MGAM, SHMT1, GRPR, POLI, STC1, IFI30, CP, IGF1,
ASS1, NFIA, CNTN5, REN, SLPI, GRP, LTF, NPM1

Set: allantois
A vascular fetal membrane of reptiles, birds, and mammals that is formed as a pouch from the hindgut and that in placental mammals is intimately associated with the chorion in formation of the placenta. (BRENDA Tissue and Enzyme Source Ontology, BTO_0000474)
